Organism: Caenorhabditis elegans
Source: WormEnrichr library GO Biological Process AutoRIF Predicted zscore
Set type: genes predicted for the term from their co-expression with genes already linked to it

Genes (200):
F46H5.4, puf-9, faxc-1, eya-1, egl-27, F52G3.1, inx-3, lrch-1, R02D5.1, grdn-1, coh-1, bet-2, scd-1, nhr-46, atf-6, pqn-15, sup-12, let-607, set-16, hst-3.2, dgn-1, unc-6, pbrm-1, swan-2, ceh-20,
nsy-1, let-19, sdn-1, efn-4, irx-1, ptp-1, nra-3, ddr-1, pat-9, mig-38, goa-1, C06A6.2, lgl-1, ttx-1, C34F6.9, F57A8.1, ksr-1, grk-1, ncx-3, dsh-1, F20C5.6, tbx-2, afd-1, arrd-4, mig-15,
C17H11.6, ttyh-1, syd-2, bet-1, chd-7, C06B8.7, ags-3, set-19, Y67D8C.9, F33E2.5, ptp-3, apb-1, F59C12.3, lit-1, hpk-1, sax-3, C05A9.2, pxd-1, ptrn-1, baz-2, F14B4.1, unc-70, cnt-2, spc-1, hmr-1,
daf-1, ebax-1, gei-8, F33G12.6, zag-1, F57G12.1, cfz-2, somi-1, mec-8, hmp-1, unc-5, gldi-4, gei-4, plr-1, C16H3.3, pqn-41, syg-2, rho-1, ten-1, tlp-1, sor-1, R04E5.8, bed-2, ceh-6, F09C8.2,
cdc-25.2, madd-2, miz-1, flcn-1, K10C3.4, egl-30, ZK287.1, igcm-3, vab-3, pha-4, W03G11.4, lron-11, atg-2, plx-2, dpy-22, pac-1, ddr-2, ztf-6, gogo-1, lin-59, dpy-21, toca-1, din-1, cls-3, F53B3.5,
ldb-1, mab-20, zfp-1, jac-1, mnp-1, kal-1, T26C12.3, alg-1, daf-19, spat-3, lin-66, gpb-1, let-418, lin-17, pkn-1, hbl-1, W06H8.6, sup-37, K09F5.6, ncam-1, ftt-2, smp-1, Y71A12B.18, cam-1, crb-1,
F26F12.3, nlr-1, jmjd-3.1, dpy-27, epn-1, wnk-1, ced-11, R03H10.2, syd-9, C05E11.3, ceh-27, attf-4, alr-1, sma-9, sup-26, F47G4.4, pptr-1, myrf-2, C05D9.7, cey-1, hlb-1, cst-1, epg-7, F13C5.2, pqn-80,
dlg-1, epc-1, skr-21, C52B9.8, tol-1, cbp-1, chd-3, unc-73, inso-1, cwn-2, tsp-17, fox-1, K01A2.3, nhr-25, let-526, unc-84, rig-1, mig-13, daf-3, ceh-58, T09B4.5, mig-10, magi-1, dip-2, mbk-2

Gene list: negative regulation of epidermal growth factor receptor signaling pathway (GO:0042059)
